phosphatase activity
Escherichia coli K-12, Gene Ontology annotations

Catalysis of the hydrolysis of a phosphoric monoester, releasing a phosphate.

Identifier: GO:0016791
Synonyms: phosphoric monoester hydrolase activity
Parent terms: is a phosphoric ester hydrolase activity
Child terms with annotated genes: acid phosphatase activity (1); alkaline phosphatase activity (1); histidinol-phosphatase activity (1); polynucleotide 5'-phosphatase activity (1); phosphoprotein phosphatase activity (25); nucleotidase activity (11); phosphatidylglycerophosphatase activity (3); phosphoglycolate phosphatase activity (2); 3-deoxy-manno-octulosonate-8-phosphatase activity (1); carbohydrate phosphatase activity (15); pyridoxal phosphatase activity (2); D-glycero-beta-D-manno-heptose 1,7-bisphosphate 7-phosphatase activity (1); L-phosphoserine phosphatase activity (2); lipid phosphatase activity (2); sn-glycerol 3-phosphatase activity (1); 5-amino-6-(5-phosphoribitylamino)uracil phosphatase activity (2); alpha-ribazole phosphatase activity (1); glycerol-2-phosphatase activity (1); mannitol-1-phosphatase activity (2); sorbitol-6-phosphatase activity (3); mannosyl-3-phosphoglycerate phosphatase activity (1); inositol phosphate phosphatase activity (3); 3',5'-nucleotide bisphosphate phosphatase activity (1); fructose-1-phosphatase activity (1)
Aspect: molecular function
Evidence codes: IBA biological aspect of ancestor; IDA direct assay; IEA electronic annotation

Genes annotated directly (16):
- pphC (protein-serine/threonine phosphatase PphC): enables, IDA PMID:29967116
- hxpB (hexitol phosphatase B): enables, IDA PMID:16990279
- yieH (6-phosphogluconate phosphatase): enables, IDA PMID:15808744; IDA PMID:16990279
- yjjG (pyrimidine 5'-nucleotidase YjjG): enables, IDA PMID:15489502
- yigB (5-amino-6-(5-phospho-D-ribitylamino)uracil phosphatase): enables, IDA PMID:16990279
- umpH (UMP phosphatase): enables, IBA; IEA
- yedP (putative mannosyl-3-phosphoglycerate phosphatase): enables, IBA; IEA
- nfo (endonuclease IV): enables, IDA PMID:2453510
- ybhA (pyridoxal phosphate/fructose-1,6-bisphosphate phosphatase): enables, IDA PMID:16990279; IBA; IEA
- yqaB (fructose-1-phosphate phosphatase YqaB): enables, IDA PMID:16990279; IEA
- serB (phosphoserine phosphatase): enables, IDA PMID:14086727
- ybiV (sugar phosphatase YbiV): enables, IBA; IEA
- yigL (phosphosugar phosphatase YigL): enables, IDA PMID:16990279; IBA; IEA
- ybjI (5-amino-6-(5-phospho-D-ribitylamino)uracil phosphatase): enables, IDA PMID:16990279; IBA; IEA
- cof (HMP-PP phosphatase): enables, IDA PMID:16990279; IBA; IEA
- yidA (sugar phosphatase YidA): enables, IDA PMID:16990279; IBA; IEA

Genes annotated directly: enables, IEA (13):
aceK, ais, cca, fbp, gmhB, gph, hisB, hxpA, otsB, phoA, suhB, ycdX, yfbR

Genes annotated directly: enables, IBA (5):
pphB, ytjC, pphA, cobC, apaH

Further genes annotated to more specific terms (38):
- kdsC (3-deoxy-D-manno-octulosonate 8-phosphate phosphatase KdsC)
- yfdR (5'-deoxynucleotidase)
- glnL (protein histidine kinase NtrB)
- torS (sensor histidine kinase TorS)
- phoR (sensor histidine kinase PhoR)
- appA (periplasmic phosphoanhydride phosphatase/multiple inositol-polyphosphate phosphatase)
- glpX (fructose-1,6-bisphosphatase 2)
- rcsC (histidine kinase RcsC)
- wzb (protein-tyrosine phosphatase)
- sixA (phosphohistidine phosphatase SixA)
- phoQ (sensor histidine kinase PhoQ)
- pgpB (phosphatidylglycerophosphatase B)
- cpdB (2',3'-cyclic-nucleotide 2'-phosphodiesterase/3'-nucleotidase)
- yggF (fructose 1,6-bisphosphatase YggF)
- yrfG (purine nucleotidase)
- narX (sensor histidine kinase NarX)
- ushA (5'-nucleotidase/UDP-sugar hydrolase)
- envZ (sensor histidine kinase EnvZ)
- ppsR (phosphoenolpyruvate synthetase regulatory protein)
- evgS (sensor histidine kinase EvgS)
- fliN (flagellar motor switch protein FliN)
- rnm (RNase AM)
- arcB (sensor histidine kinase ArcB)
- cheZ (chemotaxis protein CheZ)
- etp (phosphotyrosine-protein phosphatase Etp)
- barA (sensor histidine kinase BarA)
- cysQ (3'(2'),5'-bisphosphate nucleotidase)
- aphA (acid phosphatase/phosphotransferase)
- cheY (chemotaxis protein CheY)
- uhpB (sensor histidine kinase UhpB)
- pgpC (phosphatidylglycerophosphatase C)
- yihX (alpha-D-glucose-1-phosphate phosphatase YihX)
- cpxA (sensor histidine kinase CpxA)
- umpG (broad specificity 5'(3')-nucleotidase and polyphosphatase)
- agp (glucose-1-phosphatase)
- basS (sensor histidine kinase BasS)
- rppH (RNA pyrophosphohydrolase)
- pgpA (phosphatidylglycerophosphatase A)
